Gluconobacter oxydans 621H: curated Gene Ontology annotations
Source: UniProt-GOA
Evidence codes: EXP inferred from experiment; IDA direct assay; ISS sequence or structural similarity

NADP binding (molecular function, GO:0050661)
- gno (Gluconate 5-dehydrogenase): enables, IDA PMID:7751271

dioxygenase activity (molecular function, GO:0051213)
- GOX1674 (2OG-Fe dioxygenase family protein): enables, IDA PMID:22448874

gluconate 2-dehydrogenase (NADP+) activity (molecular function, GO:0008873)
- GOX0417 (2-ketogluconate reductase): enables, EXP PMID:20676631

gluconate 5-dehydrogenase [NAD(P)+] activity (molecular function, GO:0008874)
- gno: enables, IDA PMID:7751271

gluconokinase activity (molecular function, GO:0046316)
- GOX1709 (Gluconokinase): enables, EXP PMID:20676631

glucose 1-dehydrogenase (NADP+) activity (molecular function, GO:0047935)
- GOX2015 (Glucose 1-dehydrogenase): enables, EXP PMID:20676631

glucose-6-phosphate dehydrogenase activity (molecular function, GO:0004345)
- zwf (Glucose-6-phosphate 1-dehydrogenase): enables, EXP PMID:20676631

glycerol kinase activity (molecular function, GO:0004370)
- glpK (Glycerol kinase): enables, ISS

protein homodimerization activity (molecular function, GO:0042803)
- gno: enables, IDA PMID:7751271

glycerol metabolic process (biological process, GO:0006071)
- glpK: involved in, ISS

cytoplasm (cellular component, GO:0005737)
- gno: located in, EXP PMID:7751271
